synaptic transmission, serotonergic
Rattus norvegicus, Gene Ontology annotations

The vesicular release of serotonin from a presynapse, across a chemical synapse, the subsequent activation of serotonin receptors at the postsynapse of a target cell (neuron, muscle, or secretory cell) and the effects of this activation on the postsynaptic membrane potential and ionic composition of the postsynaptic cytosol. This process encompasses both spontaneous and evoked release of neurotransmitter and all parts of synaptic vesicle exocytosis. Evoked transmission starts with the arrival of an action potential at the presynapse.

Identifier: GO:0099153
Synonyms: serotonergic synaptic transmission
Parent terms: is a chemical synaptic transmission
Aspect: biological process
Evidence codes: ISO sequence orthology

Genes annotated directly (1):
- Celf6 (CUGBP, Elav-like family member 6): acts upstream of or within, ISO
